Set: CLPP
Organism: Homo sapiens
Source: Harmonizome dataset Hub Proteins Protein-Protein Interactions
Set type: hub protein
Association: protein-hub protein associations from aggregated protein-protein interaction data
Measurement: association by data aggregation
caseinolytic mitochondrial matrix peptidase proteolytic subunit. The protein encoded by this gene belongs to the peptidase family S14 and hydrolyzes proteins into small peptides in the presence of ATP and magnesium. The protein is transported into mitochondrial matrix and is associated with the inner mitochondrial membrane. [provided by RefSeq, Jul 2008] (NCBI Entrez Gene Database, 8192)
Link: http://www.ncbi.nlm.nih.gov/gene/8192

Genes (29):
F8, NAPB, F9, ADK, GFER, ACHE, FICD, NFS1, PAND1, CLPP, FECH, WNK3, RHO, ARSD, GH1, LONP1, RIT1, SAP18, CEBPZ, CLPX, GNE, ITGB4, TBX22, PURB, RAD51,
RAB5IF, GUK1, SHMT2, MCAT
